microRNA set: Steap3
Species: Mus musculus
Database: miEAA, miRTarBase mature

microRNAs (3):
- mmu-miR-1264-3p
- mmu-miR-15a-5p
- mmu-miR-3472
